axon guidance (M110)
Homo sapiens, Blood transcription modules (Li and others, 2014)

Genes (10):
COL1A1, COL1A2, COL5A1, DPYSL3, MYH10, NRP1, PTK2, RHOC, RRAS, SEMA6A
